Organism: Aspergillus nidulans FGSC A4
Source: Gene Ontology annotations
Aspect: molecular function
Evidence codes: IBA biological aspect of ancestor; IEA electronic annotation

Genes annotated directly (5):
- ANIA_00130: enables, IBA
- ANIA_01751: enables, IEA
- ANIA_05119: enables, IEA
- ppm2: enables, IBA
- trm5: enables, IBA

Further genes annotated to more specific terms (11):
ANIA_00141, ANIA_00757, ANIA_02190, ANIA_03603, ANIA_09406, ANIA_10450, ANIA_10721, trm10, trm44, trm61, trm8

GO term: tRNA methyltransferase activity
Catalysis of the transfer of a methyl group from a donor to a nucleoside residue in a tRNA molecule. The methyl group can be transfered to the nucleobase or to the ribose group of the nucleoside.
Identifier: GO:0008175
Parent terms: is a RNA methyltransferase activity; is a catalytic activity, acting on a tRNA
Child terms with annotated genes: tRNA (uridine) methyltransferase activity (3); tRNA (guanine) methyltransferase activity (7); tRNA (adenine) methyltransferase activity (2); tRNA (cytidine) methyltransferase activity (3)
